# Tibial torsion

Organism: Homo sapiens
Source: Human Phenotype Ontology gene annotations

Twisted position of the tibia (shin bone) associated with pathological rotation of the leg.

Genes with this phenotype in their diseases (23):
- ADGRV1 (adhesion G protein-coupled receptor V1): Genetic epilepsy with febrile seizure plus (ORPHA:36387, very rare)
- COL9A2 (collagen type IX alpha 2 chain): epiphyseal dysplasia, multiple, 2 (OMIM:600204, 1/4)
- CPA6 (carboxypeptidase A6): Genetic epilepsy with febrile seizure plus (ORPHA:36387, very rare)
- DDX6 (DEAD-box helicase 6): intellectual developmental disorder with impaired language and dysmorphic facies (OMIM:618653, 1/4)
- FGF13 (fibroblast growth factor 13): Genetic epilepsy with febrile seizure plus (ORPHA:36387, very rare)
- FIBP (FGF1 intracellular binding protein): Tall stature-intellectual disability-renal anomalies syndrome (ORPHA:500095, occasional)
- GABRA1 (gamma-aminobutyric acid type A receptor subunit alpha1): Dravet syndrome (ORPHA:33069, occasional)
- GABRD (gamma-aminobutyric acid type A receptor subunit delta): Genetic epilepsy with febrile seizure plus (ORPHA:36387, very rare)
- GABRG2 (gamma-aminobutyric acid type A receptor subunit gamma2): Dravet syndrome (ORPHA:33069, occasional); Genetic epilepsy with febrile seizure plus (ORPHA:36387, very rare)
- HCN1 (hyperpolarization activated cyclic nucleotide gated potassium channel 1): Genetic epilepsy with febrile seizure plus (ORPHA:36387, very rare)
- KDM6B (lysine demethylase 6B): neurodevelopmental disorder with coarse facies and mild distal skeletal abnormalities (OMIM:618505, 1/1)
- PCDH19 (protocadherin 19): Dravet syndrome (ORPHA:33069, occasional)
- PRR12 (proline rich 12): neuroocular syndrome 1 (OMIM:619539, 1/3)
- PRRT2 (proline rich transmembrane protein 2): Genetic epilepsy with febrile seizure plus (ORPHA:36387, very rare)
- RBM8A (RNA binding motif protein 8A): Thrombocytopenia-absent radius syndrome (ORPHA:3320, frequent); thrombocytopenia-absent radius syndrome (OMIM:274000, 4/20)
- SCN1A (sodium voltage-gated channel alpha subunit 1): Dravet syndrome (ORPHA:33069, occasional); Genetic epilepsy with febrile seizure plus (ORPHA:36387, very rare)
- SCN1B (sodium voltage-gated channel beta subunit 1): Dravet syndrome (ORPHA:33069, occasional); Genetic epilepsy with febrile seizure plus (ORPHA:36387, very rare)
- SCN2A (sodium voltage-gated channel alpha subunit 2): Dravet syndrome (ORPHA:33069, occasional); Genetic epilepsy with febrile seizure plus (ORPHA:36387, very rare)
- SCN9A (sodium voltage-gated channel alpha subunit 9): Dravet syndrome (ORPHA:33069, occasional); Genetic epilepsy with febrile seizure plus (ORPHA:36387, very rare)
- SLC26A2 (solute carrier family 26 member 2): Atelosteogenesis type II (ORPHA:56304, frequent)
- SLC29A3 (solute carrier family 29 member 3): H syndrome (OMIM:602782, 4/8)
- SLC32A1 (solute carrier family 32 member 1): Genetic epilepsy with febrile seizure plus (ORPHA:36387, very rare)
- STX1B (syntaxin 1B): Genetic epilepsy with febrile seizure plus (ORPHA:36387, very rare)

Further genes annotated to more specific terms (4):
COL2A1, TTI1, TAF4, COL9A3

Identifier: HP:0100694
Parent terms: is a Abnormal tibia morphology
Child terms with annotated genes: Internal tibial torsion (2); External tibial torsion (2)
